Free fatty acid receptors (FFAR)
Homo sapiens, HGNC gene groups

The free fatty acid receptor is a G-protein coupled receptor which binds free fatty acids. There are four variants of the receptor, each encoded by a separate gene ( FFAR1, FFAR2, FFAR3, FFAR4).

Identifier: HGNC group 203
Parent terms: subgroup of Lipid like receptors

Members (4):
FFAR1, FFAR4, FFAR3, FFAR2
